Compound: PD226555
Species: Homo sapiens
Database: Probes & Drugs

Targets (8):
- ALDH1A1 (aldehyde dehydrogenase 1 family member A1): biochemical pActivity 4.65
- FBXO3 (F-box protein 3): biochemical pActivity 4.8
- FFP: biochemical pActivity 4.3
- KMT2A (lysine methyltransferase 2A): biochemical pActivity 4.5
- L3MBTL1 (L3MBTL histone methyl-lysine binding protein 1): biochemical pActivity 4.4
- MEN1 (menin 1): biochemical pActivity 4.5
- POLB (DNA polymerase beta): biochemical pActivity 4.6
- TGR: biochemical pActivity 4.35
